# osteoporosis

Organism: Rattus norvegicus
Source: Rat Genome Database disease ontology annotations
Evidence codes: IAGP association of genotype and phenotype; IDA direct assay; IEP expression pattern; IMP mutant phenotype; ISO sequence orthology; ISS sequence or structural similarity

A bone resorption disease characterized by decreased density of normally mineralized bone which results in the thinning of bone tissue and decreased mechanical strength.

Genes annotated directly (135):
- Actg1 (actin, gamma 1): ISO from CTD PMID:18924182
- Oxct1 (3-oxoacid CoA transferase 1): ISO from CTD PMID:18924182
- Igf1 (insulin-like growth factor 1): IEP PMID:1466160; IEP PMID:19424739; ISO PMID:10499542 | treatment, IEP PMID:17647196
- Ofd1 (Ofd1 centriole and centriolar satellite protein): ISO from ClinVar PMID:28289185
- Ace (angiotensin I converting enzyme): IMP PMID:19590507
- Lepr (leptin receptor): susceptibility, ISO PMID:23460508
- Anxa2 (annexin A2): ISO from CTD PMID:18924182
- Wnt1 (Wnt family member 1): ISO from CTD; ISO from ClinVar PMID:23499309
- Foxg1 (forkhead box G1): ISO from ClinVar PMID:19564653
- Mcm9 (minichromosome maintenance 9 homologous recombination repair factor): ISO from ClinVar PMID:31042289
- Gpd2 (glycerol-3-phosphate dehydrogenase 2): ISO from CTD PMID:18924182
- Gapdh (glyceraldehyde-3-phosphate dehydrogenase): ISO from CTD PMID:18924182
- Gsr (glutathione-disulfide reductase): ISO PMID:19464221
- Tuba1b (tubulin, alpha 1B): ISO from CTD PMID:18924182
- Psma2 (proteasome 20S subunit alpha 2): ISO from CTD PMID:18924182
- Col1a1 (collagen type I alpha 1 chain): ISO from CTD; ISO from OMIM; ISO from ClinVar PMID:10739762; 2 more | susceptibility, ISO PMID:23137636
- Ar (androgen receptor): treatment, IDA PMID:14600402; ISO PMID:18847323
- Rab7b (Rab7b, member RAS oncogene family): ISO from CTD PMID:18924182
- Nrip1 (nuclear receptor interacting protein 1): ISO PMID:16530497
- Igfbp3 (insulin-like growth factor binding protein 3): ISO PMID:9284698
- Pgls (6-phosphogluconolactonase): ISO from CTD PMID:18924182
- Hfe (homeostatic iron regulator): ISO PMID:26829642
- Tnfrsf11b (TNF receptor superfamily member 11B): ISO from CTD PMID:17667143; ISS from MouseDO | treatment, IEP PMID:29698972
- Irs1 (insulin receptor substrate 1): IEP PMID:22820932
- Dspp (dentin sialophosphoprotein): IEP PMID:23974864
- Tuba1c (tubulin, alpha 1C): ISO from CTD PMID:18924182
- Idh2 (isocitrate dehydrogenase (NADP(+)) 2): ISO from CTD PMID:18924182
- Tln1 (talin 1): ISO from CTD PMID:18924182
- Bglap (bone gamma-carboxyglutamate protein): IDA PMID:21550389; ISO PMID:15108065 | susceptibility, ISO PMID:23137636 | treatment, IEP PMID:29698972
- Rsu1 (Ras suppressor protein 1): ISO from CTD PMID:18924182
- Cyp17a1 (cytochrome P450, family 17, subfamily a, polypeptide 1): ISO PMID:17002564
- Fga (fibrinogen alpha chain): ISO from CTD PMID:18924182
- Ager (advanced glycosylation end product-specific receptor): IEP PMID:22036861; ISO PMID:21542009
- Abl1 (ABL proto-oncogene 1, non-receptor tyrosine kinase): ISO PMID:10700189
- Esrra (estrogen related receptor, alpha): ISO PMID:19936213
- Cftr (CF transmembrane conductance regulator): ISO from ClinVar PMID:11168024; ISO PMID:28756021
- Mmp9 (matrix metallopeptidase 9): ISO PMID:19411568
- Bax (BCL2 associated X, apoptosis regulator): treatment, IEP PMID:22648569
- Lig4 (DNA ligase 4): ISO from ClinVar PMID:11779494
- Clec11a (C-type lectin domain containing 11A): ISO from CTD PMID:27976999
- Tnfsf11 (TNF superfamily member 11): ISO PMID:17002564; ISO from CTD PMID:17882678; ISS from MouseDO
- Tpi1 (triosephosphate isomerase 1): ISO from CTD PMID:18924182
- Mapk14 (mitogen activated protein kinase 14): treatment, IMP PMID:18442314
- Pnp (purine nucleoside phosphorylase): ISO from CTD PMID:18924182
- Cct2 (chaperonin containing TCP1 subunit 2): ISO from CTD PMID:18924182
- Gpx1 (glutathione peroxidase 1): ISO from CTD PMID:18924182
- Esr1 (estrogen receptor 1): ISO PMID:10773580; ISO PMID:16530497; ISO PMID:17896124; 4 more | treatment, IEP PMID:16955786
- Bcl2 (BCL2, apoptosis regulator): treatment, IEP PMID:22648569
- Golm1 (golgi membrane protein 1): ISO PMID:30396165 | treatment, ISO PMID:30396165
- Gh1 (growth hormone 1): IEP PMID:1466160
- Myo1e (myosin IE): ISO from ClinVar PMID:28492532
- Lrp5 (LDL receptor related protein 5): ISO from CTD; ISO from ClinVar PMID:11719191; ISO PMID:17002564 | treatment, IEP PMID:21977807; IEP PMID:22704852
- Il1rn (interleukin 1 receptor antagonist): treatment, ISO PMID:8182127
- Atp1a3 (ATPase Na+/K+ transporting subunit alpha 3): ISO from ClinVar PMID:25741868
- Il6r (interleukin 6 receptor): ISO from CTD PMID:15995586
- Slc6a14 (solute carrier family 6 member 14): ISO PMID:28756021
- Adcy5 (adenylate cyclase 5): ISO from CTD PMID:18029912
- Fgb (fibrinogen beta chain): ISO from CTD PMID:18924182
- Ctsk (cathepsin K): ISO PMID:10469835
- Esr2 (estrogen receptor 2): ISO PMID:16530497; ISO PMID:21421090 | susceptibility, ISO PMID:16777502; ISO PMID:22948905 | treatment, IEP PMID:16955786
- Src (SRC proto-oncogene, non-receptor tyrosine kinase): ISO from ClinVar PMID:25741868
- Psma5 (proteasome 20S subunit alpha 5): ISO from CTD PMID:18924182
- Fbn1 (fibrillin 1): ISO from ClinVar PMID:10464652
- Pdlim4 (PDZ and LIM domain 4): ISO from CTD; ISO from ClinVar | susceptibility, ISO from OMIM
- Mill1 (MHC I like leukocyte 1): IAGP PMID:39674021
- Calcr (calcitonin receptor): ISO from CTD; ISO from ClinVar PMID:25741868 | susceptibility, ISO from OMIM; ISO PMID:23137636
- Plek (pleckstrin): ISO from CTD PMID:18924182
- Runx2 (RUNX family transcription factor 2): treatment, IEP PMID:29698972
- Tnfrsf11a (TNF receptor superfamily member 11A): ISO PMID:17002564
- Nog (noggin): ISO PMID:12975477
- Kl (Klotho): ISO from CTD PMID:9363890; ISO PMID:9363890
- Irs2 (insulin receptor substrate 2): IEP PMID:22820932
- Wdr1 (WD repeat domain 1): ISO from CTD PMID:18924182
- Mettl3 (methyltransferase 3, N6-adenosine-methyltransferase complex catalytic subunit): ISO from CTD PMID:40716628
- Antxr2 (ANTXR cell adhesion molecule 2): ISO from CTD PMID:12973667
- Satb2 (SATB homeobox 2): ISO from ClinVar PMID:25356970
- Cyp24a1 (cytochrome P450, family 24, subfamily a, polypeptide 1): ISO from CTD PMID:22337913
- Mgll (monoglyceride lipase): ISO from CTD PMID:18924182
- Atm (ATM serine/threonine kinase): ISO PMID:16644862
- Sod2 (superoxide dismutase 2): ISO from CTD PMID:18924182 | susceptibility, ISO PMID:26336112
- Tgfb1 (transforming growth factor, beta 1): ISO from CTD PMID:12706579 | treatment, IEP PMID:17647196
- Cxcr4 (C-X-C motif chemokine receptor 4): ISO PMID:29882473
- Vdr (vitamin D receptor): ISO from ClinVar PMID:25741868; ISS from MouseDO
- Mcm8 (minichromosome maintenance 8 homologous recombination repair factor): ISO from ClinVar PMID:31042289
- Arvcf (ARVCF, delta catenin family member): ISO from ClinVar PMID:25741868
- Ctnnb1 (catenin beta 1): ISO from ClinVar PMID:25741868
- Col1a2 (collagen type I alpha 2 chain): ISO from CTD; ISO from OMIM; ISO from ClinVar PMID:11007540
- Pls3 (plastin 3): ISO from ClinVar PMID:24088043; ISS from MouseDO
- P4hb (prolyl 4-hydroxylase subunit beta): ISO from CTD PMID:18924182
- Cyp19a1 (cytochrome P450, family 19, subfamily a, polypeptide 1): ISO PMID:17002564; ISO from CTD PMID:20723554
- Ghr (growth hormone receptor): IEP PMID:19424739 | treatment, IEP PMID:17647196
- Ca2 (carbonic anhydrase 2): ISO from CTD PMID:18924182
- Tnfrsf1b (TNF receptor superfamily member 1B): ISO PMID:17002564
- Il1b (interleukin 1 beta): IDA PMID:22997530
- Gstp1 (glutathione S-transferase pi 1): ISO PMID:24593045
- Ren (renin): ISO from CTD PMID:18847324
- U2af1 (U2 small nuclear RNA auxiliary factor 1): ISO from CTD PMID:18924182
- Bmp2 (bone morphogenetic protein 2): ISO PMID:17002564 | treatment, IEP PMID:29698972
- Pth (parathyroid hormone): IEP PMID:22312238; ISO from CTD PMID:15710971 | treatment, IDA PMID:23161222
- Ltf (lactotransferrin): ISO from CTD PMID:16648989
- Eno1 (enolase 1): ISO from CTD PMID:18924182
- Igf1r (insulin-like growth factor 1 receptor): ISO PMID:18079194
- Myc (MYC proto-oncogene, bHLH transcription factor): IDA PMID:22704852
- Park7 (Parkinsonism associated deglycase): ISO from CTD PMID:18924182
- Il1a (interleukin 1 alpha): ISO PMID:10555884
- Gorab (golgin, RAB6-interacting): ISO from CTD PMID:18997784
- Gsn (gelsolin): ISO from CTD PMID:18924182
- Spop (speckle type BTB/POZ protein): ISO from ClinVar PMID:25741868
- Atic (5-aminoimidazole-4-carboxamide ribonucleotide formyltransferase/IMP cyclohydrolase): ISO from CTD PMID:18924182
- Atp4b (ATPase H+/K+ transporting subunit beta): treatment, ISO PMID:26869358
- Zdhhc13 (zDHHC palmitoyltransferase 13): ISO from CTD PMID:20548961
- Bmp4 (bone morphogenetic protein 4): ISO from CTD PMID:36453845
- Ercc1 (ERCC excision repair 1, endonuclease non-catalytic subunit): ISO PMID:23281008
- Ryr1 (ryanodine receptor 1): ISO from ClinVar PMID:25741868
- Cap1 (cyclase associated actin cytoskeleton regulatory protein 1): ISO from CTD PMID:18924182
- Asxl3 (ASXL transcriptional regulator 3): ISO from ClinVar PMID:25741868
- Gpc6 (glypican 6): ISO from CTD PMID:28869591
- Il6 (interleukin 6): ISO from CTD PMID:15995586
- Sirt1 (sirtuin 1): treatment, IDA PMID:22555620; IMP PMID:25377437
- Scn9a (sodium voltage-gated channel alpha subunit 9): ISO from ClinVar PMID:19763161
- Kif22 (kinesin family member 22): ISO from ClinVar PMID:22152677
- Igf2 (insulin-like growth factor 2): treatment, IDA PMID:12162999
- Pcna (proliferating cell nuclear antigen): IEP PMID:22550338
- Pkd1 (polycystin 1, transient receptor potential channel interacting): ISO from ClinVar PMID:25741868
- Alpl (alkaline phosphatase, biomineralization associated): ISO from ClinVar PMID:10679946
- Gc (vitamin D binding protein): ISO PMID:17002564
- Mir152 (microRNA 152): IEP PMID:31492082
- Tpm4 (tropomyosin 4): ISO from CTD PMID:18924182
- Pkm (pyruvate kinase M1/2): ISO from CTD PMID:18924182
- Lep (leptin): IEP PMID:24250662; ISO PMID:21376149 | treatment, IDA PMID:12609558; ISO PMID:11459801
- Vcl (vinculin): ISO from CTD PMID:18924182
- Pomc (proopiomelanocortin): ISO from CTD PMID:19153526
- Ptger4 (prostaglandin E receptor 4): treatment, IMP PMID:16442794
- Prdx3 (peroxiredoxin 3): ISO from CTD PMID:18924182
- Daam2 (dishevelled associated activator of morphogenesis 2): ISO from CTD PMID:30598549

Genes annotated directly: ISO from ClinVar (6):
- Sorbs1 (sorbin and SH3 domain containing 1)
- Serpinf1 (serpin family F member 1)
- Chd5 (chromodomain helicase DNA binding protein 5)
- Slc34a3 (solute carrier family 34 member 3)
- Scn2a (sodium voltage-gated channel alpha subunit 2)
- Kif5b (kinesin family member 5B)

Genes annotated directly: ISS from MouseDO (6):
- Ciita (class II, major histocompatibility complex, transactivator)
- Id4 (inhibitor of DNA binding 4)
- Ifngr1 (interferon gamma receptor 1)
- Irak3 (interleukin-1 receptor-associated kinase 3)
- Ly6al (lymphocyte antigen 6 complex, locus A-like)
- Terc (telomerase RNA component)

Shown not to apply (3):
- Vdr : no association, ISO PMID:16713399
- Esr1 : no association, ISO PMID:17953702
- Sod2 : no association, ISO PMID:26336112

Further genes annotated to more specific terms (18):
Nherf1 Acp5 Copb2 Ifih1 Mmp14 Fgf23 Slc5a2 Hif1a Tnf Fdps Il7 Ptk2b Rig1 Mtnr1a Bmp15 Cat Slc34a1 Nfatc1

Identifier: DOID:11476
Synonyms: age-related bone loss; age-related bone losses; age-related osteoporoses; age related osteoporosis; involutional osteoporosis; Osteoporoses
Parent terms: is a bone resorption disease; is a Metabolic Bone Diseases; is a Diseases of the Aged
Child terms with annotated genes: glucocorticoid-induced osteoporosis (1); hypophosphatemic nephrolithiasis/osteoporosis (3); Winchester syndrome (1); idiopathic juvenile osteoporosis (2); Osteoporosis, Childhood- or Juvenile-Onset, with Developmental Delay (1); Postmenopausal Osteoporosis (27); Singleton Merten Syndrome (2)
